adaptive immune response
Homo sapiens, Gene Ontology annotations

An immune response mediated by cells expressing specific receptors for antigens produced through a somatic diversification process, and allowing for an enhanced secondary response to subsequent exposures to the same antigen (immunological memory).

Identifier: GO:0002250
Synonyms: acquired immune response; immune memory response
Parent terms: is a immune response
Child terms with annotated genes: adaptive immune response based on somatic recombination of immune receptors built from immunoglobulin superfamily domains (241); adaptive immune memory response (3); primary adaptive immune response (2)
Aspect: biological process
Evidence codes: EXP inferred from experiment; IBA biological aspect of ancestor; IC inferred by curator; IDA direct assay; IEA electronic annotation; IEP expression pattern; IMP mutant phenotype; ISS sequence or structural similarity; NAS non-traceable author statement; TAS traceable author statement

Genes annotated directly (52):
- BCL10 (BCL10 immune signaling adaptor): involved in, TAS PMID:16831874; IMP PMID:25365219; IBA
- BTK (Bruton tyrosine kinase): involved in, TAS PMID:19290921; IBA
- CD247 (CD247 molecule): involved in, NAS PMID:29789755; NAS PMID:30976362
- CD3D (CD3 delta subunit of T-cell receptor complex): involved in, NAS PMID:29789755
- CD3E (CD3 epsilon subunit of T-cell receptor complex): involved in, NAS PMID:29789755; NAS PMID:30976362
- CD3G (CD3 gamma subunit of T-cell receptor complex): involved in, NAS PMID:29789755; NAS PMID:30976362
- CD46 (CD46 molecule): involved in, IC PMID:12540904
- CD7 (CD7 molecule): involved in, IEA
- CD8A (CD8 subunit alpha): involved in, NAS PMID:17145893; NAS PMID:22081144
- CD8B (CD8 subunit beta): involved in, NAS PMID:17145893
- CTSH (cathepsin H): involved in, IEP PMID:15196205; IBA
- CTSL (cathepsin L): involved in, IEP PMID:15196205
- CTSS (cathepsin S): involved in, IEP PMID:15196205
- CX3CR1 (C-X3-C motif chemokine receptor 1): involved in, ISS; IEA
- GPR183 (G protein-coupled receptor 183): involved in, ISS; IEA
- HLA-E (major histocompatibility complex, class I, E): involved in, IDA PMID:25631937
- IGHA1 (immunoglobulin heavy constant alpha 1): involved in, NAS PMID:20176268
- IGHA2 (immunoglobulin heavy constant alpha 2 (A2m marker)): involved in, NAS PMID:20176268
- IGHD (immunoglobulin heavy constant delta): involved in, NAS PMID:20176268
- IGHE (immunoglobulin heavy constant epsilon): involved in, NAS PMID:20176268
- IGHG1 (immunoglobulin heavy constant gamma 1 (G1m marker)): involved in, IDA PMID:11498595; NAS PMID:20176268
- IGHG2 (immunoglobulin heavy constant gamma 2 (G2m marker)): involved in, NAS PMID:20176268
- IGHG3 (immunoglobulin heavy constant gamma 3 (G3m marker)): involved in, NAS PMID:20176268
- IGHG4 (immunoglobulin heavy constant gamma 4 (G4m marker)): involved in, NAS PMID:20176268
- IGHM (immunoglobulin heavy constant mu): involved in, NAS PMID:20176268; IDA PMID:21786026
- IGKC (immunoglobulin kappa constant): involved in, IDA PMID:11498595; NAS PMID:20176268
- IGLC1 (immunoglobulin lambda constant 1): involved in, NAS PMID:20176268
- IGLC3 (immunoglobulin lambda constant 3 (Kern-Oz+ marker)): involved in, NAS PMID:20176268
- IGLC6 (immunoglobulin lambda constant 6): involved in, NAS PMID:20176268
- IGLC7 (immunoglobulin lambda constant 7): involved in, NAS PMID:20176268
- ITK (IL2 inducible T cell kinase): involved in, ISS; IBA
- JCHAIN (joining chain of multimeric IgA and IgM): involved in, IDA PMID:21786026
- NFKBIZ (NFKB inhibitor zeta): involved in, IEA
- PIK3CD (phosphatidylinositol-4,5-bisphosphate 3-kinase catalytic subunit delta): involved in, TAS PMID:17290298
- PIK3CG (phosphatidylinositol-4,5-bisphosphate 3-kinase catalytic subunit gamma): involved in, TAS PMID:17290298
- RIPK2 (receptor interacting serine/threonine kinase 2): involved in, ISS; IEA
- RTKN2 (rhotekin 2): involved in, IMP PMID:26124677
- SIPA1 (signal-induced proliferation-associated 1): involved in, TAS
- SYK (spleen associated tyrosine kinase): involved in, ISS; IBA
- TAP1 (transporter 1, ATP binding cassette subfamily B member): involved in, NAS PMID:19297616
- TAP2 (transporter 2, ATP binding cassette subfamily B member): involved in, NAS PMID:19297616
- TNFRSF11A (TNF receptor superfamily member 11a): involved in, IMP PMID:18606301
- TNFRSF21 (TNF receptor superfamily member 21): involved in, ISS; IBA; IEA
- TRAC (T cell receptor alpha constant): involved in, NAS PMID:29789755
- TRAV9-1 (T cell receptor alpha variable 9-1): involved in, EXP PMID:16799335; IBA
- TRBC1 (T cell receptor beta constant 1): involved in, NAS PMID:29789755
- TRBC2 (T cell receptor beta constant 2): involved in, NAS PMID:29789755
- TRDC (T cell receptor delta constant): involved in, NAS PMID:30976362
- TRGC1 (T cell receptor gamma constant 1): involved in, NAS PMID:30976362
- TRGC2 (T cell receptor gamma constant 2): involved in, NAS PMID:30976362
- TXK (TXK tyrosine kinase): involved in, ISS; IBA; IEA
- ZAP70 (zeta chain of T cell receptor associated protein kinase 70): involved in, TAS PMID:20135127

Genes annotated directly: involved in, IBA (31):
BMX, IFNA10, IFNA14, IFNA16, IFNA17, IFNA2, IFNA21, IFNA4, IFNA5, IFNA6, IFNA7, IFNA8, IFNB1, IFNE, IFNG, IFNK, IFNW1, IL18R1, RAG1, TEC, TRAV16, TRAV18, TRAV3, TRAV40, TRAV8-1,
TRAV8-2, TRAV8-3, TRAV8-4, TRAV8-6, TRAV8-7, TRAV9-2

Genes annotated directly: involved in, TAS; IEA (4):
- RAP1GAP2 (RAP1 GTPase activating protein 2)
- RAPGEF3 (Rap guanine nucleotide exchange factor 3)
- RAP1GAP (RAP1 GTPase activating protein)
- RAPGEF4 (Rap guanine nucleotide exchange factor 4)

Complexes and other annotated entities (61):
- IgG4 - Ig lambda 6 immunoglobulin complex, constant regions: involved in, NAS PMID:20176268
- IgA1 - Ig lambda 7 immunoglobulin complex, constant regions: involved in, NAS PMID:20176268
- IgD - Ig lambda 6 immunoglobulin complex, constant regions: involved in, NAS PMID:20176268
- Alpha-beta T cell receptor complex, TRBC1 variant: involved in, NAS PMID:29789755
- IgA1 - Ig lambda 1 immunoglobulin complex, constant regions: involved in, NAS PMID:20176268
- CD8alpha-beta complex: involved in, NAS PMID:17145893
- IgE - Ig lambda 2 immunoglobulin complex, constant regions: involved in, NAS PMID:20176268
- Alpha-beta T cell receptor complex, TRBC2 variant: involved in, NAS PMID:29789755
- IgG1 - Ig lambda 1 immunoglobulin complex, constant regions: involved in, NAS PMID:20176268
- IgG4 - Ig lambda 7 immunoglobulin complex, constant regions: involved in, NAS PMID:20176268
- IgG3 - Ig lambda 2 immunoglobulin complex, constant regions: involved in, NAS PMID:20176268
- IgG4 - Ig lambda 1 immunoglobulin complex, constant regions: involved in, NAS PMID:20176268
- IgA1 - Ig lambda 6 immunoglobulin complex, constant regions: involved in, NAS PMID:20176268
- IgD - Ig kappa immunoglobulin complex, constant regions: involved in, NAS PMID:20176268
- IgG3 - Ig lambda 3 immunoglobulin complex, constant regions: involved in, NAS PMID:20176268
- IgM - Ig lambda 7 immunoglobulin complex, constant regions: involved in, NAS PMID:20176268
- IgE - Ig lambda 1 immunoglobulin complex, constant regions: involved in, NAS PMID:20176268
- IgG1 - Ig lambda 7 immunoglobulin complex, constant regions: involved in, NAS PMID:20176268
- IgG3 - Ig kappa immunoglobulin complex, constant regions: involved in, NAS PMID:20176268
- IgM - Ig lambda 3 immunoglobulin complex, constant regions: involved in, NAS PMID:20176268
- CD8alpha-alpha complex: involved in, NAS PMID:22081144
- IgG1 - Ig lambda 3 immunoglobulin complex, constant regions: involved in, NAS PMID:20176268
- TAP antigen peptide transporter complex: involved in, NAS PMID:19297616
- IgG2 - Ig lambda 1 immunoglobulin complex, constant regions: involved in, NAS PMID:20176268
- IgA2 - Ig lambda 6 immunoglobulin complex, constant regions: involved in, NAS PMID:20176268
- IgG2 - Ig lambda 6 immunoglobulin complex, constant regions: involved in, NAS PMID:20176268
- IgG4 - Ig lambda 3 immunoglobulin complex, constant regions: involved in, NAS PMID:20176268
- IgA1 - Ig lambda 3 immunoglobulin complex, constant regions: involved in, NAS PMID:20176268
- Gamma-delta T cell receptor complex, TRGC1 variant: involved in, NAS PMID:30976362
- IgM - Ig kappa immunoglobulin complex, constant regions: involved in, NAS PMID:20176268
- IgA2 - Ig kappa immunoglobulin complex, constant regions: involved in, NAS PMID:20176268
- IgA2 - Ig lambda 2 immunoglobulin complex, constant regions: involved in, NAS PMID:20176268
- IgE - Ig kappa immunoglobulin complex, constant regions: involved in, NAS PMID:20176268
- IgD - Ig lambda 7 immunoglobulin complex, constant regions: involved in, NAS PMID:20176268
- IgM - Ig lambda 6 immunoglobulin complex, constant regions: involved in, NAS PMID:20176268
- IgM - Ig lambda 2 immunoglobulin complex, constant regions: involved in, NAS PMID:20176268
- Gamma-delta T cell receptor complex, TRGC2 variant: involved in, NAS PMID:30976362
- IgG3 - Ig lambda 7 immunoglobulin complex, constant regions: involved in, NAS PMID:20176268
- IgG1 - Ig kappa immunoglobulin complex, constant regions: involved in, IDA PMID:11498595
- IgE - Ig lambda 3 immunoglobulin complex, constant regions: involved in, NAS PMID:20176268
- IgG2 - Ig lambda 2 immunoglobulin complex, constant regions: involved in, NAS PMID:20176268
- IgG1 - Ig lambda 2 immunoglobulin complex, constant regions: involved in, NAS PMID:20176268
- IgA2 - Ig lambda 1 immunoglobulin complex, constant regions: involved in, NAS PMID:20176268
- IgD - Ig lambda 3 immunoglobulin complex, constant regions: involved in, NAS PMID:20176268
- IgA1 - Ig kappa immunoglobulin complex, constant regions: involved in, NAS PMID:20176268
- IgA2 - Ig lambda 3 immunoglobulin complex, constant regions: involved in, NAS PMID:20176268
- IgG4 - Ig kappa immunoglobulin complex, constant regions: involved in, NAS PMID:20176268
- IgM - Ig lambda 1 immunoglobulin complex, constant regions: involved in, NAS PMID:20176268
- IgG3 - Ig lambda 1 immunoglobulin complex, constant regions: involved in, NAS PMID:20176268
- IgG1 - Ig lambda 6 immunoglobulin complex, constant regions: involved in, NAS PMID:20176268
- IgD - Ig lambda 2 immunoglobulin complex, constant regions: involved in, NAS PMID:20176268
- IgE - Ig lambda 7 immunoglobulin complex, constant regions: involved in, NAS PMID:20176268
- IgG2 - Ig lambda 3 immunoglobulin complex, constant regions: involved in, NAS PMID:20176268
- IgG3 - Ig lambda 6 immunoglobulin complex, constant regions: involved in, NAS PMID:20176268
- IgG2 - Ig kappa immunoglobulin complex, constant regions: involved in, NAS PMID:20176268
- IgG4 - Ig lambda 2 immunoglobulin complex, constant regions: involved in, NAS PMID:20176268
- IgA2 - Ig lambda 7 immunoglobulin complex, constant regions: involved in, NAS PMID:20176268
- IgG2 - Ig lambda 7 immunoglobulin complex, constant regions: involved in, NAS PMID:20176268
- IgA1 - Ig lambda 2 immunoglobulin complex, constant regions: involved in, NAS PMID:20176268
- IgD - Ig lambda 1 immunoglobulin complex, constant regions: involved in, NAS PMID:20176268
- IgE - Ig lambda 6 immunoglobulin complex, constant regions: involved in, NAS PMID:20176268

Further genes annotated to more specific terms (223):
A0A0J9YW62, A0A0J9YWU9, A0A0J9YY99, ADAM17, AIRE, BACH2, BATF, BTN3A2, BTN3A3, C1QA, C1QB, C1QC, C1R, C1S, C2, C3, C4A, C4BPA, C5, CARD9, CCR6, CD19, CD27, CD40, CD40LG,
CD70, CD74, CD81, CR1, CR1L, CR2, CRACR2A, CSF2RB, CTSC, CXCL13, EBI3, EMP2, ENTPD7, EXOSC3, EXOSC6, FCER1A, FCER1G, FCER2, FCGR1A, FCGR1BP, FCGR2A, FCGR2B, FCGR2C, FCGR3A, FCGR3B,
FCMR, FCRLB, GATA3, GNL1, HLA-A, HLA-DRB1, HLA-G, HMGB1, HSPD1, IGHV1-18, IGHV1-2, IGHV1-24, IGHV1-3, IGHV1-38-4, IGHV1-45, IGHV1-46, IGHV1-58, IGHV1-69, IGHV1-69-2, IGHV1-69D, IGHV1-8, IGHV1OR15-1, IGHV1OR15-9, IGHV1OR21-1, IGHV2-26,
IGHV2-5, IGHV2-70, IGHV2-70D, IGHV2OR16-5, IGHV3-11, IGHV3-13, IGHV3-15, IGHV3-16, IGHV3-20, IGHV3-21, IGHV3-23, IGHV3-30, IGHV3-30-3, IGHV3-30-5, IGHV3-33, IGHV3-35, IGHV3-38, IGHV3-38-3, IGHV3-43, IGHV3-43D, IGHV3-48, IGHV3-49, IGHV3-53, IGHV3-64, IGHV3-64D,
IGHV3-66, IGHV3-7, IGHV3-72, IGHV3-73, IGHV3-74, IGHV3-9, IGHV3OR15-7, IGHV3OR16-10, IGHV3OR16-12, IGHV3OR16-13, IGHV3OR16-17, IGHV3OR16-8, IGHV3OR16-9, IGHV4-28, IGHV4-30-2, IGHV4-30-4, IGHV4-31, IGHV4-34, IGHV4-38-2, IGHV4-39, IGHV4-4, IGHV4-59, IGHV4-61, IGHV4OR15-8, IGHV5-10-1,
IGHV5-51, IGHV6-1, IGHV7-4-1, IGHV7-81, IGHV8-51-1, IGLC2, IGLL1, IGLL5, IL10, IL12B, IL17A, IL17B, IL17C, IL17F, IL17RA, IL17RB, IL17RC, IL17RE, IL18, IL18BP, IL18RAP, IL21, IL21R, IL25, IL2RB,
IL2RG, IL6, IL6R, IL6ST, IL9R, IRF4, JAG1, JAK1, KLHL6, LEF1, LIG4, LOC102724971, LY9, MAD2L2, MEF2C, MICA, MSH2, MSH6, MTOR, MYO1G, NBN, NOTCH1, PCYT1A, PHB1, PRDM16,
PRF1, PSG9, PSMA1, PSMA2, PSMA3, PSMA4, PSMA5, PSMA6, PSMA7, PSMB1, PSMB10, PSMB2, PSMB3, PSMB4, PSMB8, PSMB9, RFTN1, RNF168, RNF8, RORA, RORC, SANBR, SCART1, SEMA4A, SHLD1,
SHLD2, SHLD3, SLA2, SLAMF6, SNAP23, SOCS3, SPN, STAT3, STAT4, STX11, STXBP2, TBX21, TGFB1, TLR4, TLR8, TMEM98, TRA, TRAF3IP2, TRB, VAMP8, ZBTB16, ZBTB46, ZP3
